Organism: Saccharomyces cerevisiae S288C
Source: Alliance of Genome Resources disease annotations
Evidence codes: IEA electronic annotation; ISS sequence or structural similarity

Associated genes (4):
- PEX10 (ubiquitin-protein ligase peroxin 10): implicated via orthology, IEA based on Pex10 (Dme)
- PEX13 (peroxin PEX13): implicated via orthology, IEA based on Pex13 (Dme) | implicated, ISS based on PEX13 (Hsa) PMID:9480815
- PEX6 (AAA family ATPase peroxin 6): implicated via orthology, IEA based on Pex6 (Rno)
- PEX2 (ubiquitin-protein ligase peroxin 2): implicated via orthology, IEA based on Pex2 (Dme)

Further genes annotated to more specific terms (20):
- CTA1 (catalase A)
- CTT1 (catalase T)
- ELO1 (fatty acid elongase ELO1)
- ELO2 (fatty acid elongase ELO2)
- ELO3 (fatty acid elongase ELO3)
- ERG12 (mevalonate kinase)
- FOX2 (bifunctional hydroxyacyl-CoA dehydrogenase/enoyl-CoA hydratase FOX2)
- PEX1 (AAA family ATPase peroxin 1)
- PEX11 (Pex11p)
- PEX12 (ubiquitin-protein ligase peroxin 12)
- PEX14 (Pex14p)
- PEX19 (Pex19p)
- PEX3 (Pex3p)
- PEX5 (Pex5p)
- PEX7 (Pex7p)
- PEX9 (Pex9p)
- POX1 (acyl-CoA oxidase)
- PXA1 (ATP-binding cassette long-chain fatty acid transporter PXA1)
- PXA2 (ATP-binding cassette long-chain fatty acid transporter PXA2)
- RHO1 (Rho family GTPase RHO1)

Disease: peroxisomal disease
An inherited metabolic disorder that involves peroxisome malfunction.
Identifier: DOID:906
Synonyms: General Peroxisomal Dysfunction; general peroxisomal dysfunctions; Multiple Peroxisomal Dysfunction; Multiple Peroxisomal Dysfunctions; Peroxisomal Disorder; Peroxisomal Disorders
Parent terms: is a inherited metabolic disorder
Child terms with annotated genes: mevalonic aciduria (1); peroxisomal acyl-CoA oxidase deficiency (1); Mitchell syndrome (1); peroxisomal biogenesis disorder (15); D-bifunctional protein deficiency (1); Refsum disease (1); adrenoleukodystrophy (8); rhizomelic chondrodysplasia punctata (3); acatalasia (2)
